# CTCF CH12.LX mm9 (part 1 of 2)

Organism: Mus musculus
Source: Enrichr library ENCODE TF ChIP-seq 2015
Set type: target genes near binding peaks of a transcription factor in ChIP experiments
Resource: http://genome.ucsc.edu/ENCODE/downloads.html

Genes (3776):
Traf4, Gm13272, Mir27a, Gad1, Gin1, Niban3, Kifc2, Ankrd13b, Leprotl1, Ctso, Spc24, Ssr4, Myo7a, Prkag1, Or51m1, Eml2, Ptma, 1700096K18Rik, Or10p21, Mpg, Erbb3, Chrna10, Gm2011, Kdm3b, Htr1a,
Cplane2, Hook3, Dnajc12, Psmg2, Pcdhga11, Tmem101, Plk4, Asf1a, Slc2a5, Rgs20, Plpp6, Clec2h, Camk1d, Cdc123, Lrfn4, Sypl1, Dcaf17, Bnip2, Trim25, Per2, Pip5k1c, Cyp46a1, Cstl1, Togaram2, Mir2861,
Ttc7b, Bcl2a1a, 5031425E22Rik, 1700051A21Rik, Ripor3, Sfxn3, Ltb, Rnf8, Klhdc9, Dtd1, Atxn3, Rpl38, Rhoc, Tesk1, Eif1a, Igsf9, Upk2, Adam9, Traf7, Pced1b, Cgnl1, Ccr10, Pds5b, Plec, Hook2,
Slc25a45, Med14, Nr2c1, Mir338, Nkd2, Ptk2b, Itga10, Antxr1, Alkbh4, Runx2, Frg1, Ubxn6, Ebf4, BC053749, Tlr1, Dlgap3, Atosa, Crbn, Tbx6, Phf1, Srf, Rpl26, Rdh14, A430093F15Rik, Rpl27,
B4galt7, Pole2, Mir148b, Cldn20, Wdr4, Hao2, Phb1, Kmt2b, Gm13271, Fads6, Gm13278, Tlnrd1, Zbtb12, Rgma, Celf1, Mapk3, Tslp, Pnpla3, Rnf6, 2610318N02Rik, Slc39a8, Gm18409, Thsd7b, Wrnip1, Vps16,
Myof, Aptx, Phrf1, Mir194-2, Ung, Gramd1b, Mir1981, Npr2, Gh, Zfp763, Pgbd1, Six1, Nemp2, 2210409E12Rik, Ermard, Adgrl1, Telo2, Srsf5, Abhd14a, Bcl2a1c, Zmym5, Cd6, Lyset, Ccdc97, Rab5if,
Spns1, Fbxo44, Dusp7, Snf8, Arl15, Apba1, Mnd1, Rmdn3, 1700018F24Rik, Inpp5e, 1700123O20Rik, Ralgapa1, Bsnd, S100a7a, Foxd2os, Cd200, Zfp777, Gm1720, E130018N17Rik, Def8, Calcoco2, Slc50a1, Otos, 4930449I24Rik, Whamm,
Vcf2, Adamts8, Mir24-2, Hsd3b7, Tmem147, Myo1c, Pds5a, Fam110b, Synpo, Ddx18, Agfg1, Matr3, Aamdc, Wiz, Avpr1b, Dusp3, Zfx, Lmod3, Ppif, Sh3gl1, Zfp568, Syngr1, Mfap1b, Snhg8, Nrtn,
Cyb561d1, Gm10941, Aamp, Ubl3, Trappc3, Msl3l2, Kcnip2, Top3b, MIR3096B, Coil, 1700025N23Rik, Abr, Klhdc10, Kazald1, Pcsk7, Gins4, Dnlz, Gclm, Slc12a2, Pcdha10, Col1a1, C5ar1, Creb1, 1700016H13Rik, Pot1b,
Ocm, Etfdh, Kctd7, Gpatch3, Ear10, Tmem191, Col13a1, Myog, BC022687, Pold1, Gpcpd1, Golga2, Mir760, Or2ag2b, Lipg, Taf10, Npnt, Gm19345, Tmem270, 1110004F10Rik, Zeb2, Chek2, Grk5, Fbxo22, Pomc,
Med20, Lpgat1, Cdkal1, Elac1, Rpl10a, Mir3074-2, Icam4, Gm5544, Slc37a2, Tmem62, Faap100, Mlh3, Bvht, Nt5c, Cdh24, Cdk5rap3, Dtnbp1, Errfi1, Slc18a1, Mtrf1l, Espn, Tap2, Spmip4, Trim59, Supt3,
Kbtbd13, Esr1, Cd300ld3, Sbf1, Dynlt5, Akt1, Fadd, Mtres1, Kiss1, Zscan29, Crls1, Sec16a, Nudt1, 1500009L16Rik, Ythdf2, Erc1, Dstyk, Mirlet7b, Tspan2os, Vac14, Prkab1, Timd5, Stim1, Thbs1, Raph1,
Tifa, Ddx47, Fam133b, Defb28, Sdhaf2, Mis18bp1, Pla2g6, Rasl10a, Med22, Pcdhb16, Ddx24, B9d1, 1700030A11Rik, Rasal3, Pola2, Kcnj2, C330018D20Rik, STRA13, Sec22a, Rtca, Nuak1, Pthlh, R3hcc1, Pcdhb9, Rps5,
Tspan5, Rbpms, 0610040F04Rik, Hlx, Atp5pb, Prss57, Mettl25b, 1700034H15Rik, Elmo1, Cds2, Atg5, Herc4, C1rl, Mast1, Afap1l2, Fhod3, Snora43, Pstpip1, Appl2, P4htm, Zfp346, Lrrc15, Myoz1, Gm20754, Cftr,
Btbd18, Wdr37, Gchfr, Vat1, Tufm, Mir5106, Ppm1d, Pkm, Coq2, Yju2, H2-T24, Tpx2, Erlin2, Stip1, Atxn7l1, 5730405O15Rik, Smchd1, Snrpd1, Wnt10a, Gm10549, Magix, Gm15772, Prpf40b, Dctn1, Faf2,
BC030867, Grin1os, Mrps18b, P4ha1, Pcdhb18, Ptch2, Gm21057, Psmd8, Fmnl1, Edrf1, H1f2, Sh3glb1, Btn1a1, Lrrc75a, Dhx34, Eef1akmt2, Ppara, Phka1, Mbd4, Plekhb1, Adsl, Trim63, Ltb4r2, Phlda1, Tsfm,
Ly6d, Aqr, Mical2, Chadl, Aox1, Slc12a3, Rnf122, Rrm2, Klhl15, Smco1, Pkn1, Pak1, Ppfia4, Cyp1b1, Wwp2, Tmem176a, Mars2, Exosc8, Vars2, Ibtk, Lpcat3, Tle3, Phospho2, Kmt2e, Rps4l, Tex261,
Pbx4, Adat1, Myh11, Ffar1, 4931440P22Rik, Ostm1, Retreg2, Tex264, Rcn2, Qtrt1, Ces1c, Top1mt, Ubtd2, Iba57, Gata3un, Pip5kl1, Klhl24, Rprm, Ywhah, Ubr7, Morc1, Med27, C2cd4b, Slx1b, Ntng2,
Nog, Pisd-ps1, Prss41, H3f3b, Phc2, 2610005L07Rik, Npcd, Cfap52, C1rb, Coro2a, M1ap, Ncapg, Mtfp1, 9330179D12Rik, Fastkd5, Ppdpf, Nxph4, Pinx1, Polr3g, Sbk2, Six5, Rhbdd2, Eif2b5, Thra, Acss2,
Atp9a, Brd7, Myh4, Dip2a, Nek6, Adora2a, Adnp, Zfp949, Gm15910, Nomo1, Cbx7, 4930597G03Rik, Ksr1, Cacnb3, Tomm40, Galnt4, Hpse, Tbx3os2, Mxd1, Kyat3, Esr2, Batf, AI506816, Gm8439, Gm11627,
BC039966, Gstm6, Stra8, Ccno, Capn8, Elf4, Ttc9b, Hivep2, Fgf7, Pmpcb, Fancc, Ercc4, Ipo9, Vti1a, Cops7a, Ank3, Arhgap39, 2900097C17RIK, Clip2, Gabpb2, Catsperz, Jrk, Sycp2, Atp6v1d, Mir141,
Dusp16, Iqub, Bcas2, Fuz, Sav1, Nxnl2, Rnf43, Mbnl3, Jun, Nop56, Tbc1d10a, Man2a2, Rhot1, Rab12, P3h3, Cpz, Gfm1, Tomm40l, Nup98, 6030407O03Rik, BC065397, Med23, Psmb5, Samd1, Tox4,
H2bc11, Setd7, Bcl2l1, Morn2, Gfi1b, Gm10825, Aldh8a1, Enc1, Pcdhb20, Zfp148, Tph1, Rnf207, Ercc8, Ptpn9, Pitpnm1, Babam2, Arhgdia, 2900060B14Rik, Itprid2, Spdye4b, Zfp862-ps, Fmc1, Optn, Pou2f1, Zranb2,
Glt6d2, Tpst2, Dgat1, Afmid, Dgke, Hnrnpul1, Galp, Grin2a, Polr3f, Pcdhb21, Tmed3, B230208H11Rik, Zmym2, Nt5m, Foxj1, Lrrc66, Tpgs1, Ddias, Ccdc83, Rchy1, Sec62, Rassf3, Cfap74, Zfp51, Ermp1,
Scap, Mir293, Pcdhga3, Trim34a, Hs1bp3, Ilf3, Meltf, Mir5107, Parp3, Wdfy2, Rcc1, Ccr4, Elmo3, Cyth4, Zfp1004, Hyou1, Man2b2, Fen1, Cpt2, Dock10, Tm7sf2, Ybx2, Plbd2, Mpp7, Adam17,
Socs1, Il6, R3hcc1l, Wdr70, Dph7, Gnat1, Pknox2, Ncbp3, Trpm5, Pole, BC004004, Trrap, Lgi4, Atp6v0e2, Dll4, Jak2, Mir449c, Fyttd1, Nipsnap2, Cwf19l2, Apeh, Zfp219, Mpp2, Rae1, Epb41l4b,
Tcam1, Ceacam2, Arhgap19, Ccnc, Fuca1, Rcbtb1, Hspb9, Mgll, Ccl20, Hmgn5, Pex3, Pld2, Ogfod2, Mettl22, Pcdhga1, Ccbe1, Fhl3, BC005537, Trabd2b, Mapk1ip1, Rbpjl, Prss32, Arid3a, Irag1, Or52n4,
Sncb, Fkbp5, Tnfaip8l2, Rab26os, Efcab6, Rrh, Trpc4ap, Osbpl6, Lmtk2, 1600014C10Rik, Insrr, Dtwd2, Tspan10, Cab39l, Fech, Orai1, Spsb4, Mettl2, Rhof, Atp8a1, Tmem170, Rab11a, Stat6, Fam199x, Tekt5,
Ppp1r3e, Psma7, Ankrd39, Slc25a38, Gmfb, Ilf2, Asb3, Vamp8, Kmt5a, Spag7, Mfap3l, Cpsf7, Smc3, Hint1, Pmvk, Faim2, Fam3c, Fimp1, Pkd1l2, Cercam, Rasgrp2, Efhd2, Wnt1, Cpq, Kxd1,
Shisa2, Dennd2d, Sost, Spag1, Slc61a1, Cyp21a1, C1s1, Zfp113, Wif1, Gipr, Mcfd2, Sell, Sec22b, Herpud2, Entpd6, Zdhhc18, Zfp595, Iffo1, Acot9, Zkscan8, Cr2, Cabin1, Fam241b, Slfn10, E030013I19Rik,
Bclaf3, Fads1, Dpy19l1, Gm2897, Dlx3, Coxfa4l3, Ermardl2, Iscu, Sik2, Map3k8, Rhod, Chd1, Snord93, Ndrg3, Polq, Tomm5, Tmem143, Ist1, Snord49a, Slc52a3, Gga3, Zfp319, Rpl34, Snrpe, Ubl4a,
Lpcat1, Cln3, Becn1, Gng8, Crh, Rps13, Tsr2, Gm17762, Fpgs, Sh3glb2, 4833439L19Rik, Gja4, Eif3f, Hhip, Tlcd2, Catip, Thbd, Tmem50a, Cdkl5, Pgam5, Cenps, Fanca, Atp8b2, Ect2l, Lsm2,
Saa3, S100a13, Ly6g5b, Isg20l2, H4c11, Kcng3, Fthl17f, Vhl, Glipr1l1, Lactbl1, Uqcc5, 1110038B12Rik, Gm3219, Lbr, Atad3a, Ahdc1, Swap70, Crtc3, Spag6, Gm5069, Mir3086, Fndc5, Tlr2, Irf7, Smug1,
Nle1, Rps19bp1, Cdc42ep4, Mrpl9, Pih1d1, Myo1h, Nipal3, Skil, Bnip1, Got1l1, BC024582, Akr1b1, Tmem44, Ap1m2, 1700069L16Rik, Pafah2, 4930478P22Rik, Prr13, Ccdc122, Dcaf10, Ankrd2, Smagp, Bud13, Utp25, Abcb8,
Kcnh4, Tspyl3, Abhd8, Rftn1, Dclk2, Slc6a4, Dop1b, 4930556C24Rik, Cenatac, Tmtc4, Pcdha9, Dennd10, Zfp882, Hsd17b14, Cripto, Smim12, Gramd2b, Gle1, Tmem268, Tmod4, Pierce1, 2200002D01Rik, Gm16796, Gm3336, Ajm1,
Ppp4r3b, Arhgef28, Fam98b, Gstm1, Pelp1, Rbp7, Gpx8, Suclg1, Hs3st1, Amz2, Aadat, Snora16a, Drd1, Hcrt, Ppox, Gata3, Crebl2, Inafm2, 1700056E22Rik, Mst1r, Tmem201, Npdc1, Oma1, Zfp1005, Lmo4, Kcnq3,
Mpdu1, A930001C03Rik, Ltbp2, Plekhm1, Dixdc1, Axin1, Hbq1b, Mpc2, Mrps33, AI118078, Nfatc4, Cenpi, Ppm1n, Sec14l5, Myrf, Akirin1, Tspan32, Gm13276, Spata3, Epha1, Nifk, 4930426L09Rik, Pcdhb17, B3galnt1, Tmem278,
4933412E12Rik, Kdm1a, Ro60, Dut, Nme3, Plekha8, Tesk2, Tmem163, C1qc, Tor2a, Gnaz, Zfp983, Cmtm6, Hoxa3, Vmn2r29, Bcdin3d, Tyk2, Garin1a, Zcchc9, Eipr1, Dgcr6, Med4, Tbc1d4, Ddt, Icam5,
Krtcap2, Itpk1, Igsf8, Eif4h, Nek3, Bst2, Mir295, Samd4, Igf1, Chd7, Plcd3, Zfp637, Pcnx1, Pou2f2, Dnai1, Zfp783, Dner, Zfp345, Atmin, Tango6, Pik3ip1, Rraga, Trim14, Dctpp1, Dtx3l,
Traf1, Lrrc8d, Kifc5b, Bpgm, Mthfd2, Lrrc71, Ndufaf4, Keap1, Abcc8, CYHR1, Zbtb33, Alcam, Cpne4, Ciroz, P2ry6, Ppp6r2, Pigw, Gm14023, Nt5c1a, Adat2, Chmp1b2, Cnmd, Blvra, Cgrrf1, Polr3e,
Isoc1, Or6s1, Coro1c, Pcdhb19, Znhit3, Asnsd1, Mthfs, Eif2s1, Ahrr, Cyp1a1, Eid2b, Mir182, Mylpf, Hnrnpl, H2-Ab1, Adgrf3, Ift46, Dlst, Slfn3, Ccdc142, Gm10684, Matcap2, Scmh1, Ttc3, Iqgap2, Zmynd10,
Ints7, Mir200c, Wee2, C1qa, Get1, Slc35b1, Ppp2r5b, Mir191, Or2c1, Sec24c, Vsir, Ube2d-ps, Cibar2, Vipas39, Samd8, 4930465K10Rik, Got2, Ntn5, Lix1, Adck5, Angpt1, Pcyox1l, Flnb, Crb2, Rwdd3,
Mical3, Cmc1, Pik3c2b, Mtx1, N4bp2l2, Lims2, Tent5a, B4galnt1, Retreg3, 4933436E23Rik, 1700003G18Rik, Dennd6b, Ppp1r7, Limk2, Ruvbl2, Lrr1, Nr1i2, Arl2, Dhrs1, Mir484, Tubb2a, 4930579G24Rik, Efna2, Tgm2, Larp1b,
Gng2, Prrc2b, Matn4, Med11, Cox6a1, Mrps23, Adra2b, Zfp90, Nagpa, Dnajb9, Arrdc2, Atp6v1g2, Nrarp, Msrb2, Depdc1b, Gm13275, Gm20604, Cpsf6, Cfap210, Rnf170, Zfp952, Eif4a2, 2310069B03Rik, Cebpd, Napa,
A730056A06Rik, Usp25, Hcls1, Mettl21a, Idh3g, Cln5, Pold2, Hes2, Pkd1l3, C87436, Mc5r, Pcdhb22, Traf5, Atraid, M6pr, Ryr1, Gng10, Cyp2w1, Gm20324, 1600023N17Rik, Stamos, Hoga1, Lrrc24, Cyb561a3, Mreg,
Tnfsf14, Nhp2, Lef1, Prss42, Xylb, Tmem167b, 3830403N18Rik, Kdelr1, Ugcg, Mapk6, Slc37a1, Ap1ar, Nck2, Pcbd2, Mir688, Rpl14, Map2k3os, Dnajc11, Acaa2, Tmem17, H4c3, Ppifos, Trim24, Csf3, Klf16,
Snhg12, Zswim7, Mir3076, Tmem242, Kptn, Mthfsl, Serpine2, 6430571L13Rik, Frmpd1, Atp8b5, 4930481A15Rik, Galns, Ano6, Sft2d2, Srp9, Gdf2, Cnn2, Exog, Abca2, Stoml2, Rnpepl1, Anp32b, Atosb, Pcdha2, S100a14,
Pdzd9, Odc1, Vta1, Eldr, Pik3ap1, Akap8l, St6gal1, Serpinb1a, Zbtb45, Pip4k2a, Laptm4b, Ankrd6, Scrn2, St3gal1, Zfp948, AK010878, Bola3, Pepf, Tmem220, Eif4enif1, Cryz, Smim33, Parm1, Habp4, F730043M19Rik,
Vaultrc5, St6galnac3, Chp1, Plin3, Fa2h, Zc2hc1a, Accsl, Prep, Phka2, 5730420D15Rik, Fitm2, Zng1, Sh3bp2, Siah2, 4930543E12Rik, Psmg1, Emp3, Rundc1, 4930511A02Rik, Capn1, Rab2b, Tbc1d1, Cd7, 4930524O08Rik, Smim8,
Eml3, Twsg1, Cep85, Ppp3r1, Usp42, Sox15, Cbr3, Tspan9, Ttll6, Bag2, Gpr160, Tha1, Tbcc, Pacrg, Itpr2, Gatad2a, Sack1h, Oxld1, Ctsh, Ero1b, Ndufb10, Ms4a10, Zdhhc2, Ctsa, Tex19.1,
C1qbp, Ube2l6, Ncbp2as2, Islr2, Ltbp1, Pofut1, Capn5, Cul5, Meaf6, Polr1a, 1700049E22Rik, Wfdc9, Denr, Ap2a1, Rasd1, Gadd45b, Snx18, Idua, 5830454E08Rik, Cep76, Snx19, Vps26a, Lhfpl7, Gpr37l1, Abtb3,
Lnx2, Wbscr25, 6530411M01Rik, Vim, Cfap58, Pabpc4, Tbc1d21, Pfkl, Defb36, Bcor, Kyat1, Lysmd1, H13, Ptprf, Tjp2, Mir129-1, Zfp598, Ang4, Prkcg, Akap14, Zfp60, B230119M05Rik, Gna14, Rhoq, Irf5,
Il20ra, Gm12359, Kif20b, Nemf, Mlf2, E330013P04Rik, Tor3a, Snora24, Zfp420, Irf2bp1, Pdhb, Kansl1, Rbm43, Snora68, Ptgr2, Fbxo32, Ddb1, Cox14, Map4k5, Galnt18, Cbx2, Nqo2, Rras, Nenf, Fam161a,
Vkorc1, Hoxa10, Wdr18, Ckap2l, Slfn5os, Npm3, Ecd, Gm4598, Mir1900, Mapk1ip1l, Sdc3, Uckl1, H1f9, Slc2a1, St7l, Ramp1, Armc5, 1700010I14Rik, Echdc2, Col27a1, Mir762, Chpf, Gatad1, Ap1g2, Mir2137,
Ift38, Fra10ac1, Rnf185, Shcbp1, Ocrl, Eps15, Abraxas1, Or1j18, Arrb1, Hic1, Wdhd1, Upk1a, Armcx4, Tcerg1, Pttg1, Slc66a1, Smim24, Bicdl2, Gpr55, Rbm28, Mapk8, Tdrd12, Thumpd1, Megf8, Atp5mc2,
Mcrip2, Rint1, Atp5mj, Fam117b, Nus1, Sp4, Cdk5rap1, Ap5s1, Ptprv, Snora44, Bcl7c, A930015D03Rik, Rps20, Unc45a, Tert, Wfikkn1, Tmem192, Gm3086, Fdxacb1, Gm13807, Prrg4, Ncf1, Vrk2, Map2k7, Traf6,
Pgghg, Atf1, Mpnd, Cxcr4, Wbp2, Cacybp, Trip10, Gpr35, Prpf18, Pigv, Aftph, Il6ra, Cep57l1, Slc5a6, DUSP13, AU021063, Efna4, Hexim1, Apol8, Dock4, Ogfr, BC090627, Myo10, Pcdhb4, B3gnt2,
Fam53a, Cdh23, Tmem134, Manba, Lrrk1, Pigyl, Mir23a, Fos, Tspan6, Cacnb2, Wwox, Zfp638, Arrb2, Snhg18, Zfp202, Sccpdh, Pinlyp, Serinc3, Setd3, Oasl1, Ccny, Mir615, C030006K11Rik, Atg16l1, Reep2,
Itgb6, Esco1, D030025P21Rik, Trmt10a, Ifnz, Sesn3, Zfp369, Hcn3, 1700110K17Rik, Ccdc126, Cobll1, Traf3, Tmem186, Ints1, Zfp280b, Rhou, Rflnb, Scara5, Gnpda1, Trim69, Gys1, Mrps26, Sco1, Gpaa1, Ctbs,
Sirt7, Tekt4, Plcl1, Pcdha4, Kctd6, Rasgef1b, Rbm45, Il2rb, Golt1a, Cklf, Hscb, Zfp386, Slc44a2, Npc1, Gm3558, Plekhg5, BB014433, Tmcc2, Timp2, Gsto2, Cdk18, Mtmr9, Glipr2, Trappc10, Ngdn,
Mthfd1l, Cbx6, Mllt3, Acer2, Fem1a, Adprs, Mien1, Map2k1, 1700072B07Rik, Nkiras2, Snx15, Tagln, Elovl4, Mmgt2, Nudt5, Mir3960, Rpain, Aurkaip1, Rpgr, Cyct, Ctdsp1, Zfp593, Klhl11, Tfcp2l1, Fdxr,
Slc12a9, Gm13288, Cdca4, Gm15408, Tspan18, Psmd1, Wfs1, Tkfc, Snhg26, 1700028E10Rik, Kif1b, Abhd14b, 4632415L05Rik, Dbil5, Rpp14, Osbpl7, AW554918, Snx24, Ccdc186, Rpl18a, Prkcb, Yipf6, Ssh2, Pdap1, Bcl9,
Prodh2, 2610524H06Rik, Castor1, Efnb1, Dhfr, Efr3b, Aire, Cables1, Tamm41, Ttc12, Lmo1, Dhx58, Mir1199, Eogt, Csrnp2, Polr3a, Nop9, Hif1an, Mc3r, Wdr81, Cdk9, 1700007L15Rik, Cdc42bpg, H2bc13, Rpl5,
Klk10, Secisbp2, Elp6, Zpr1, Zfp397, Snora7a, Fam149b, Ulk3, Ccin, Rab10os, Actr1a, Ndufaf3, Zfp652, Map3k20, Relt, Efr3a, 1500015A07Rik, Tada2b, Plpp2, Snord65, Sack1e, AA388235, Lrwd1, Slc29a3, Ints15,
Defb3, Bbs10, Ermardl1, Ccr1, Ftx, Dtnb, Gcc1, Mir148a, Nek8, Uck1, Pxylp1, Fbxl22, Dkk2, 1700009C05Rik, Slc4a8, Kcna7, Fam227a, Gm3415, Dhx57, Higd1a, Gorasp2, Efna1, Ehd3, Nfx1, Ksr2,
0610031O16Rik, Mir5046, Dcxr, Slc44a3, Ptp4a1, Fars2, Cldn1, Hmgxb4, Dalrd3, Bid, Rnase9, Spr, Ngfr, Aars2, Deptor, Crebbp, 6820431F20Rik, Tmem176b, Rfc2, TCTE3, Limd1, Prph, Dazap2, 1700017G19Rik, Dcaf11,
Gm11517, Abtb2, Dcaf4, Akr7a5, Nelfe, Stt3b, Mir499, Mir375, Ube2k, Park7, Rilpl2, Fam234a, Mcm5, Rimbp3, 4931408D14Rik, Pmaip1, 4933422A05Rik, Eps8, H4c6, Gigyf1, Wnt7b, Cfap299, Zfp786, ORF61, Aldh16a1,
Gpr139, Dexi, Elob, Cutc, Rarres1, Bola2, Slc16a14, Akap17b, Cntrl, Tnp2, Fgf18, Nup50, Tpcn2, Ankrd35, Srcin1, Fhip2b, 1700022H16Rik, Slc6a6, Chmp7, Snord32a, Ccdc88a, Armc7, Man1c1, Ndufb7, Pals2,
Rpl36a, Cstdc2, Epb41l4a, Polr2c, Chd1l, Il15ra, Psmc3ip, H1f6, Fam43a, Diaph1, Glyctk, Pcnt, Scd2, Tmem198, Stam2, Zfp54, Dynlt2a2, Aox3, Ppp1ca, Gm13279, Susd6, Arf5, Gm13277, 9330159M07Rik, Ulk2,
Caly, Zmiz1, Gosr1, Nsun2, Nmur1, Bhlhb9, Zfp512b, Rmnd5b, Nbeal2, Spef2, Gga1, Ano10, Ext2, Itpr3, Nos2, Rnf169, Zglp1, Psmd6, Rhobtb2, Fam220a, Dpysl5, Decr2, Plekhg3, Rcor2, Nceh1,
Alg5, Kntc1, Zfp229, Zc3h4, 4933406C10Rik, Inhbe, Exd1, Defb29, Sumo3, Ndufa6, Ccna2, Abhd17b, Tob1, Trim30a, Lsm11, Snord110, Pithd1, Tecr, Eif5a, Cops5, Ociad2, Rassf5, Slc26a2, 9330175M20Rik, Plpp5,
Cebpe, Dnmbp, Gm20753, Ncbp2, Paxbp1, Tbc1d9, F11r, Lmbrd1, Igfbp4, Lpar1, Naa60, Fbxo34, Wdr41, E130310I04Rik, Zbp1, Naip5, Eif3g, Gm7854, 4930473A02Rik, Pmm2, 5430405H02Rik, 2310001H17Rik, Fkbp7, Fam222a, Pcid2,
Stmp1, Ciz1, Ttll13, Rhbdf2, Gltp, Otulinl, Pex11b, Bag1, Nsfl1c, Tor1b, Sema6a, Sfn, Ndufab1, Synm, Chd9, Tnfrsf11a, Hmgcs2, Gm6525, Dnase1l3, Rnls, Hint3, Nppc, Sgpl1, Cep162, Pcdha3,
Tm4sf5, Lpar3, Gjc2, A730043L09Rik, Tmem177, Penk, Lbh, Rdh11, Slc5a5, 1700030J22Rik, Lrrc45, Prrc2a, Mir466i, Spata33, 4732491K20Rik, Alpl, Mir5104, Samd9l, Morf4l2, Baz2a, Kcnh1, Nfatc1, D330050G23Rik, Ak4, Scai,
Wsb2, Ints14, Cox15, Pprc1, C1s2, Mocs1, Srrt, 2410124H12Rik, Mettl17, Ndufaf2, 2310001K24Rik, Tspyl1, Agxt, Mapkapk5, Mars1, Timeless, Rubcnl, Ppp1r13l, Slc10a4-ps, Zfp444, Thoc1, Rgcc, Coro2b, Fmnl3, Ep300,
Etv3, Nms, Tk1, Piezo1, Rtn4rl1, Lrch1, Fzd4, Selenoi, Hsfy2, Rexo1, Fam151b, Erh, Mindy1, Nob1, 2210016L21Rik, Adh1, Duoxa1, Nup133, Moap1, Hif1a, Tmem258, Slc44a4, Has2, Usp22, Gm13287
